tRNA aminoacylation for mitochondrial protein translation
Mus musculus, Gene Ontology annotations

The synthesis of aminoacyl tRNA by the formation of an ester bond between the 3'-hydroxyl group of the most 3' adenosine of the tRNA, to be used in ribosome-mediated polypeptide synthesis in a mitochondrion.

Identifier: GO:0070127
Parent terms: is a mitochondrial RNA metabolic process; is a tRNA aminoacylation for protein translation; part of mitochondrial translation
Child terms with annotated genes: mitochondrial alanyl-tRNA aminoacylation (1); mitochondrial asparaginyl-tRNA aminoacylation (1); mitochondrial glycyl-tRNA aminoacylation (1); mitochondrial seryl-tRNA aminoacylation (1); mitochondrial tryptophanyl-tRNA aminoacylation (1); mitochondrial tyrosyl-tRNA aminoacylation (1)
Aspect: biological process
Evidence codes: IEA electronic annotation; ISO sequence orthology

Genes annotated directly (1):
- Ears2 (glutamyl-tRNA synthetase 2, mitochondrial): involved in, IEA; ISO

Further genes annotated to more specific terms (6):
Aars2 Dars2 Gars1 Sars2 Wars2 Yars2
